Organism: Mus musculus
Source: miEAA, miRWalk GO mature

microRNAs (13):
- mmu-miR-219a-5p
- mmu-miR-181a-5p
- mmu-miR-223-3p
- mmu-miR-200b-3p
- mmu-miR-429-3p
- mmu-miR-24-3p
- mmu-miR-200a-3p
- mmu-miR-362-5p
- mmu-let-7b-5p
- mmu-miR-9-5p
- mmu-miR-149-5p
- mmu-miR-340-5p
- mmu-miR-200c-3p

microRNA set: GO0010863 positive regulation of phospholipase c activity
